Disease: proliferative vasculopathy and hydranencephaly-hydrocephaly syndrome
Species: Xenopus laevis
Database: Alliance of Genome Resources disease annotations
Description: A syndrome characterized by hydranencephaly, glomeruloid vasculopathy of the central nervous system and retinal vessels, diffuse clastic ischemic lesions of the brain stem, basal ganglia, and spinal cord with calcifications, and fetal akinesia with arthrogryposis that has material basis in homozygous or compound heterozygous mutation in the FLVCR2 gene on chromosome 14q24.3.
Identifier: DOID:0111666
Synonyms: cerebral proliferative glomeruloid vasculopathy; encephaloclastic proliferative vasculopathy; EPV; FLVCR2-related condition; Fowler syndrome; Fowler vasculopathy
Parent terms: is a autosomal recessive disease; is a syndrome; is a hydranencephaly
Evidence codes: IEA electronic annotation

Associated genes (1):
- flvcr2.L (FLVCR choline and putative heme transporter 2 L homeolog): implicated via orthology, IEA based on FLVCR2 (Hsa)
